Organism: Homo sapiens
Source: Gene Ontology annotations
Aspect: biological process
Evidence codes: IDA direct assay

Genes annotated directly (1):
- SHARPIN (SHANK associated RH domain interactor): involved in, IDA PMID:21455173

Further genes annotated to more specific terms (3):
SLAMF1 TNFAIP3 TREM2

GO term: regulation of CD40 signaling pathway
Any process that modulates the frequency, rate or extent of signaling via the CD40 signaling pathway.
Identifier: GO:2000348
Synonyms: regulation of CD40 signalling pathway
Parent terms: is a regulation of signal transduction
Regulates: regulates CD40 signaling pathway
Child terms with annotated genes: negative regulation of CD40 signaling pathway (2); positive regulation of CD40 signaling pathway (1)
